# PMC5985538-mmc2.xlsx-Selected 2X In 2 Exp SALL1 275-Gene Names SALL1

Organism: Homo sapiens
Source: Enrichr library Rummagene transcription factors
Set type: gene sets mined from supplementary tables of open-access papers
Resource: https://rummagene.com/

Genes (756):
AAK1, AARS1, AASDH, AASDHPPT, ABCE1, ABCF1, ACIN1, ACLY, ACO2, ACOT1, ACOT2, ACTR1A, ADAR, ADD1, ADD3, AFDN, AFTPH, AGFG1, AHCTF1, AHNAK, AHNAK2, AHSA1, AIFM1, AIMP1, AIMP2,
AKAP1, AKAP12, ANAPC4, ANK3, ANKFY1, ANKHD1, ANKHD1-EIF4EBP3, ANKRD17, ANKS1A, ANLN, ANP32E, ANXA5, ANXA6, AP1B1, AP2B1, AP3B1, AP3D1, APBB1, APEX1, API5, ARCN1, ARFGAP1, ARHGAP1, ARHGAP17, ARHGDIA,
ARPIN, ASNS, ATG2B, ATG3, ATIC, ATP2B1, ATP6V1A, ATXN2, ATXN2L, BABAM1, BAG3, BBX, BCCIP, BCLAF1, BIRC8, BLVRA, BOD1L1, BPTF, BRAP, BRD4, BRSK2, BUB1B, BUB3, CACYBP, CALD1,
CAMSAP1, CAMSAP2, CAMSAP3, CANX, CAP1, CAPZA1, CASP3, CAST, CBL, CCAR2, CCDC174, CCDC43, CCDC50, CCNK, CCP110, CCT2, CCT3, CCT4, CCT5, CCT7, CCT8, CD2AP, CDC27, CDC37, CDC5L,
CDC73, CDK11A, CDK11B, CDK2, CDK7, CDV3, CENPF, CENPH, CEP170, CEP44, CEP97, CFDP1, CHMP2B, CHMP4B, CHMP4BP1, CHMP5, CHORDC1, CIAPIN1, CIP2A, CKAP4, CKAP5, CKB, CLIC1, CLINT1, CLMN,
CNN2, CNN3, CNOT1, CNOT12, COPA, COPB1, COPB2, COPG1, COPG2, COPS3, COPS5, CORO1B, CPD, CRKL, CRTC1, CSDE1, CTCF, CTNND1, CTPS1, CTTN, CUL4B, CWF19L1, CYLD, DBN1, DBNL,
DCP1A, DCTN1, DDI2, DDX19A, DDX21, DDX39A, DDX39B, DDX3X, DDX41, DDX42, DDX46, DDX6, DFFA, DHX15, DHX16, DHX29, DHX38, DIAPH1, DIAPH2, DICER1, DIDO1, DIS3, DLGAP5, DLST, DNAAF2,
DNAJB1, DNAJC13, DNAJC7, DNAJC8, DNAJC9, DNM1L, DPYSL2, DPYSL3, DPYSL4, DRG2, DSG2, DVL2, DYNC1LI2, EDC4, EEF1A1, EEF1A1P5, EEF1A2, EEF1D, EEF2, EFHD2, EFL1, EFTUD2, EIF2A, EIF2S3, EIF2S3B,
EIF3A, EIF3C, EIF3CL, EIF3D, EIF3G, EIF3J, EIF3M, EIF4A1, EIF4A3, EIF4B, EIF4G1, EIF4G2, EIF4G3, EIF5, EIF5B, ELP4, EML4, EMSY, ENO1, EPB41, EPB41L2, EPB41L3, EPRS1, EPS15, EPS15L1,
ERC1, ERCC6L, ESYT1, ETF1, EXOC3, EXOSC10, EXOSC9, EZR, FARSB, FASN, FERMT2, FHL1, FHOD1, FKBP4, FLNA, FLNB, FLNC, FXR2, G3BP1, G6PD, GAB1, GAPVD1, GART, GCN1, GEMIN5,
GGA1, GGA3, GIGYF2, GLMN, GLRX3, GNAI3, GNL3, GOLGB1, GORASP2, GOT2, GPALPP1, GPATCH1, GPKOW, GPN1, GPRIN1, GTF3C5, HADH, HAT1, HAUS6, HBS1L, HCFC1, HDGF, HDLBP, HGS, HIP1,
HLCS, HNRNPA0, HNRNPA1, HNRNPA1L2, HNRNPA1L3, HNRNPA2B1, HNRNPA3, HNRNPAB, HNRNPDL, HNRNPF, HNRNPK, HNRNPL, HNRNPM, HNRNPR, HNRNPU, HNRNPUL1, HS1BP3, HSD17B4, HSP90AA1, HSP90AA4P, HSP90AB1, HSP90AB3P, HSPA1A, HSPA4, HSPA4L,
HSPD1, HSPH1, HTATSF1, IDH1, IGBP1, IGBP1C, IGF2BP1, IGF2BP2, IGF2BP3, ILF2, ILF3, ILKAP, IMMT, INPPL1, IP6K1, IPO5, IPO7, IPO9, IRAK1, IRS4, IST1, KDM3B, KHDRBS1, KHSRP, KIAA0586,
KIF11, KIF1A, KIF23, KIF5B, KLC1, KMT2A, KNL1, KPNA2, KRT18, LARP1, LARP4, LARP4B, LASP1, LBR, LDHB, LIMA1, LIMCH1, LIMD1, LLGL1, LMCD1, LMNB1, LRBA, LSM14B, LUZP1, MAGED2,
MAP1A, MAP1B, MAP4, MAP7D1, MAPK9, MAPRE2, MAPT, MASTL, MAVS, MCM6, MDC1, MDH2, METTL3, MICAL3, MKI67, MPRIP, MRE11, MSN, MSTO1, MTHFD1, MTMR6, MYH14, MYH9, MYO1B, MYO1E,
MYO6, N4BP2, NACA, NAF1, NAP1L1, NAP1L4, NASP, NBN, NCAPG, NCAPH, NCOA6, NDRG1, NEFM, NEK1, NEK9, NELFE, NES, NFKBIE, NIBAN2, NMT1, NOP2, NPAT, NPEPPS, NPLOC4, NRBF2,
NSD1, NSF, NSFL1C, NSUN2, NT5DC1, NUCLEOLIN, NUDC, NUDT5, NUFIP2, NUMB, NUMBL, NUP133, NUP153, NUP214, NUP50, NUP62, NUP93, NUP98, OCRL, OGA, OLA1, OSBPL11, OSBPL6, OSBPL9, PA2G4,
PABPC1, PABPC3, PABPC4, PACSIN2, PAICS, PAIP1, PAK2, PALD1, PALLD, PAPOLA, PARG, PASK, PBDC1, PCBP1, PCBP2, PCM1, PCMT1, PCNA, PCNP, PDAP1, PDCL, PDIA3, PDIA6, PDLIM1, PDLIM3,
PDLIM4, PDLIM5, PDLIM7, PEX14, PGAM1, PGAM4, PHACTR4, PHAX, PHB1, PICALM, PIH1D1, PIP4K2C, PKM, PLEKHA1, PLEKHA5, PLIN3, PLRG1, PLS3, PNN, POGZ, POLA1, POLD3, PPA1, PPID, PPIL4,
PPM1G, PPME1, PPP1CA, PPP1CB, PPP1CC, PPP1R12A, PPP1R2, PPP1R2B, PPP1R2P1, PPP1R9B, PPP2R5D, PPP4R3A, PPP5C, PPP6R1, PPP6R2, PPP6R3, PPWD1, PRDX6, PRIM2, PRKAR2A, PRPF8, PRPSAP2, PRRC2C, PRUNE1, PSIP1,
PSMC5, PSMD1, PSMD12, PSMD2, PSMD3, PSMD4, PSMD6, PSME3, PTBP1, PTK2, PTPN11, PTPN23, PUF60, PUS7, PXN, PYGL, RAB11FIP1, RABEP1, RABGAP1L, RACGAP1, RAD23B, RADX, RAI14, RALY, RAN,
RANBP1, RANBP2, RANBP3, RANBP9, RANGAP1, RAPGEF6, RAPH1, RARS1, RBBP6, RBM12, RBM17, RBM26, REPS1, RFC1, RFC4, RIC8A, RIF1, RIPK1, RNF214, RO60, RPA1, RPAP2, RPAP3, RPL5, RPLP0,
RPLP0P6, RPRD2, RPS3A, RPS6KA3, RPSA, RPSA2, RRM2, RSBN1L, RTF1, RTN4, RUVBL1, RUVBL2, SAFB2, SAP130, SARNP, SART1, SCAF4, SCAMP1, SCML2, SCRIB, SCYL2, SDCBP, SEC16A, SEC24A, SEC24B,
SEPTIN7, SEPTIN9, SERBP1, SERPINH1, SF1, SF3A1, SF3B1, SF3B2, SFXN1, SH3GL1, SH3PXD2B, SHMT2, SHROOM2, SIN3A, SKA3, SLAIN2, SLC25A5, SLC3A2, SLC4A1AP, SLK, SMAP1, SMAP2, SMARCA5, SMARCE1, SMC4,
SMG7, SMG9, SND1, SNRNP200, SNX1, SNX2, SNX6, SNX9, SON, SPAG9, SPDL1, SPEN, SPTAN1, SRP54, SRP72, SRSF11, ST13, ST13P4, ST13P5, STAG2, STAM, STAM2, STAT1, STAT3, STAU1,
STIP1, STK38, STK4, STRAP, STRN, STRN3, STX5, SUGP2, SUGT1, SUPT16H, SWAP70, SYAP1, SYMPK, SYNCRIP, SYNE1, SYNJ1, SYNRG, TAB1, TAB2, TACC1, TACC2, TACC3, TAF15, TAF6, TALDO1,
TANGO6, TARDBP, TARS1, TASOR, TASOR2, TBC1D15, TBCE, TBCEL, TCERG1, TCOF1, TCP1, TDRD3, TFCP2, TFIP11, TFRC, THOC2, THRAP3, TIPRL, TJP1, TLN1, TMOD3, TMPO, TNRC6B, TOM1L1, TOR1AIP1,
TP53BP1, TPR, TRIM28, TRIP13, TTC1, TTC28, TTC4, TUBA1A, TUBA1B, TUBA4A, TWF2, U2SURP, UBA2, UBA5, UBAP2, UBAP2L, UBE2O, UBP1, UBXN7, UFD1, UNC45A, UPF1, URI1, USO1, USP10,
USP14, USP15, USP28, USP7, USP8, UTRN, VAPB, VAT1, VCL, VCPIP1, VDAC1, VDAC2, VIM, VPS72, VTA1, WAC, WARS1, WASF2, WASHC2A, WASHC2C, WDHD1, WDR44, WDR70, WIPI2, WNK1,
WRNIP1, WWOX, XIAP, XPO5, XRN1, XRN2, YARS1, YEATS2, YLPM1, YTHDC2, YTHDF2, ZBTB35, ZC3H11A, ZC3H11B, ZC3H15, ZC3H4, ZC3H7A, ZC3HAV1, ZC3HC1, ZCCHC8, ZFP1, ZFR, ZFYVE16, ZMYM4, ZMYND8,
ZNF207, ZNF318, ZNF638, ZNF687, ZW10, ZYX

Study: PMC5985538
